Compound: (5-pyridin-3-yl-furan-2-yl)methanethiol
Species: Homo sapiens
Database: Probes & Drugs

Targets (6):
- CYP2B6 (cytochrome P450 family 2 subfamily B member 6): biochemical pActivity 5.81
- CYP2C9 (cytochrome P450 family 2 subfamily C member 9): biochemical pActivity 6.27
- CYP2E1 (cytochrome P450 family 2 subfamily E member 1): biochemical pActivity 7.18
- CYP3A4 (cytochrome P450 family 3 subfamily A member 4): biochemical pActivity 5.36
- CYP2C19 (cytochrome P450 family 2 subfamily C member 19): biochemical pActivity 6.53
- CYP2D6 (cytochrome P450 family 2 subfamily D member 6 (gene/pseudogene)): biochemical pActivity 6.02
